Organism: Macaca mulatta
Source: Gene Ontology annotations
Aspect: molecular function
Evidence codes: IBA biological aspect of ancestor; IEA electronic annotation

Genes annotated directly (2):
- TERF2 (telomeric repeat binding factor 2): enables, IBA; IEA
- POT1 (protection of telomeres 1): enables, IBA; IEA

Genes annotated directly: enables, IEA (6):
- TERF1 (telomeric repeat binding factor 1)
- HNRNPA1 (heterogeneous nuclear ribonucleoprotein A1)
- TERF2IP (TERF2 interacting protein)
- RPA2 (replication protein A2)
- CTC1 (CST telomere replication complex component 1)
- NABP2 (nucleic acid binding protein 2)

GO term: G-rich strand telomeric DNA binding
Binding to G-rich, single-stranded, telomere-associated DNA.
Identifier: GO:0098505
Parent terms: is a single-stranded telomeric DNA binding
